Set: mir92b
Organism: Homo sapiens
Source: Harmonizome dataset GeneRIF Biological Term Annotations
Set type: biological term
Association: gene-biological term associations from literature-supported statements describing functions of genes
Measurement: association by literature curation
microRNA 92b. microRNAs (miRNAs) are short (20-24 nt) non-coding RNAs that are involved in post-transcriptional regulation of gene expression in multicellular organisms by affecting both the stability and translation of mRNAs. miRNAs are transcribed by RNA polymerase II as part of capped and polyadenylated primary transcripts (pri-miRNAs) that can be either protein-coding or non-coding. The primary transcript is cleaved by the Drosha ribonuclease III enzyme to produce an approximately 70-nt stem-loop precursor miRNA (pre-miRNA), which is further cleaved by the cytoplasmic Dicer ribonuclease to generate the mature miRNA and antisense miRNA star (miRNA*) products. The mature miRNA is incorporated into a RNA-induced silencing complex (RISC), which recognizes target mRNAs through imperfect base pairing with the miRNA and most commonly results in translational inhibition or destabilization of the target mRNA. The RefSeq represents the predicted microRNA stem-loop. [provided by RefSeq, Sep 2009] (NCBI Entrez Gene Database, 693235)

Genes (5):
- RECK (reversion inducing cysteine rich protein with kazal motifs)
- MIR92B (microRNA 92b)
- DKK3 (dickkopf Wnt signaling pathway inhibitor 3)
- PTEN (phosphatase and tensin homolog)
- CDKN1C (cyclin dependent kinase inhibitor 1C)
